Curated Gene Ontology annotations of one organism
Evidence codes: IDA direct assay

positive regulation of DNA-templated transcription (biological process, GO:0045893)
- Q69306 (BZIP domain-containing protein): involved in, IDA PMID:15356338

Organism: Gallid alphaherpesvirus 1
